RPS27A
Homo sapiens, Harmonizome dataset Hub Proteins Protein-Protein Interactions

ribosomal protein S27a. Ubiquitin, a highly conserved protein that has a major role in targeting cellular proteins for degradation by the 26S proteosome, is synthesized as a precursor protein consisting of either polyubiquitin chains or a single ubiquitin fused to an unrelated protein. This gene encodes a fusion protein consisting of ubiquitin at the N terminus and ribosomal protein S27a at the C terminus. When expressed in yeast, the protein is post-translationally processed, generating free ubiquitin monomer and ribosomal protein S27a. Ribosomal protein S27a is a component of the 40S subunit of the ribosome and belongs to the S27AE family of ribosomal proteins. It contains C4-type zinc finger domains and is located in the cytoplasm. Pseudogenes derived from this gene are present in the genome. As with ribosomal protein S27a, ribosomal protein L40 is also synthesized as a fusion protein with ubiquitin; similarly, ribosomal protein S30 is synthesized as a fusion protein with the ubiquitin-like protein fubi. Multiple alternatively spliced transcript variants that encode the same proteins have been identified.[provided by RefSeq, Sep 2008] (NCBI Entrez Gene Database, 6233)

Link: http://www.ncbi.nlm.nih.gov/gene/6233
Set type: hub protein
Association: protein-hub protein associations from aggregated protein-protein interaction data
Measurement: association by data aggregation

Genes (153):
PDCD2, SMAD1, OTUB1, VCP, RELA, KANSL3, PSMD4, TRAF1, MAST2, GABARAP, NCK2, YBX1, SEC61A1, PCNA, NPM1, MAP1LC3B, MAP3K7, BAG6, NEDD8, NFKB2, ACVR1, FTH1, DAXX, UBC, DENR,
ZFAND5, SMURF2, NBR1, UBASH3A, GATA1, KLF1, PRKAB1, HNRNPH2, ARRB2, POLI, GGA3, STAM2, TP53, DDIT4, BCL2L12, TNFRSF1B, YWHAZ, DTX1, RIGI, IRAK1, RIPK3, ZNF512B, IKBKE, IKBKG, WRN,
SMAD7, TBK1, TRAF6, GOT1, DAZAP2, TRIM21, ADAM19, GABARAPL1, AGO1, RPS27A, EIF3F, ACSL1, RAP1B, SLC2A4, BMI1, MARCHF5, TAB1, RHOA, MDM4, TRAF2, CSF3R, VPS28, LEPR, TSG101, CLASP2,
EDAR, RALBP1, SLC40A1, MYC, COMMD1, FIS1, ERN1, YWHAB, SMAD4, UBASH3B, RNF11, UBA2, ICAM1, TAB2, RABGEF1, TRADD, TARDBP, TAX1BP1, ASAP1, TP73, MALT1, FSHR, ASAP2, RYBP, SMAD2,
DHX30, STAM, YWHAG, HERC3, ARRB1, SLC29A2, TOM1, MAP1LC3A, TGM2, HDAC6, TRIP13, MDM2, SLC29A1, ING1, POLL, C4B, PFDN1, ESR2, API5, GGA1, TGFBR1, SPSB1, NFATC4, MED15, SMURF1,
NPLOC4, SPDYA, RELB, MAP3K3, UBE2E3, POLH, GABARAPL2, XIAP, PRKCA, GRK2, RCHY1, ATXN3, NDRG1, NFKBIA, USP5, LCK, AGO2, HGS, KLF5, DNAJB2, CDC6, SRC, MAP3K1, RO60, BMPR1B,
ANXA5, SQSTM1, TNFRSF1A
